Phenotype: Ciliary dyskinesia
Species: Homo sapiens
Database: Human Phenotype Ontology gene annotations
Description: A deviation from the normally well coordinated pattern of intracellular and intercellular synchrony of motile cilia. Dyskinetic cilia usually beat out of synchrony relative to neighboring cilia.
Identifier: HP:0012265
Synonyms: Lack of coordinated beating of respiratory cilia
Parent terms: is a Abnormal ciliary motility

Genes with this phenotype in their diseases (32):
- CFAP298 (cilia and flagella associated protein 298): primary ciliary dyskinesia 26 (OMIM:615500)
- DNAAF11 (dynein axonemal assembly factor 11): primary ciliary dyskinesia 19 (OMIM:614935)
- DNAAF5 (dynein axonemal assembly factor 5): primary ciliary dyskinesia 18 (OMIM:614874)
- RSPH9 (radial spoke head component 9): primary ciliary dyskinesia 12 (OMIM:612650)
- DNAH5 (dynein axonemal heavy chain 5): primary ciliary dyskinesia 3 (OMIM:608644)
- ODAD2 (outer dynein arm docking complex subunit 2): primary ciliary dyskinesia 23 (OMIM:615451)
- HYDIN (HYDIN axonemal central pair apparatus protein): primary ciliary dyskinesia 5 (OMIM:608647, 12/12)
- DNAL1 (dynein axonemal light chain 1): primary ciliary dyskinesia 16 (OMIM:614017)
- ZMYND10 (zinc finger MYND-type containing 10): primary ciliary dyskinesia 22 (OMIM:615444)
- DNAAF19 (dynein axonemal assembly factor 19): primary ciliary dyskinesia 17 (OMIM:614679)
- DNAAF2 (dynein axonemal assembly factor 2): primary ciliary dyskinesia 10 (OMIM:612518)
- RSPH3 (radial spoke head 3): primary ciliary dyskinesia 32 (OMIM:616481)
- DRC4 (dynein regulatory complex subunit 4): primary ciliary dyskinesia 33 (OMIM:616726)
- NME8 (NME/NM23 family member 8): primary ciliary dyskinesia 6 (OMIM:610852)
- DNAH11 (dynein axonemal heavy chain 11): primary ciliary dyskinesia 7 (OMIM:611884, 3/3)
- DRC2 (dynein regulatory complex subunit 2): primary ciliary dyskinesia 27 (OMIM:615504)
- SPAG1 (sperm associated antigen 1): primary ciliary dyskinesia 28 (OMIM:615505)
- CCDC39 (coiled-coil domain 39 molecular ruler complex subunit): primary ciliary dyskinesia 14 (OMIM:613807)
- DNAI1 (dynein axonemal intermediate chain 1): primary ciliary dyskinesia 1 (OMIM:244400)
- CCNO (cyclin O): primary ciliary dyskinesia 29 (OMIM:615872)
- DNAAF3 (dynein axonemal assembly factor 3): primary ciliary dyskinesia 2 (OMIM:606763)
- RSPH1 (radial spoke head component 1): primary ciliary dyskinesia 24 (OMIM:615481)
- DNAAF4 (dynein axonemal assembly factor 4): primary ciliary dyskinesia 25 (OMIM:615482)
- DRC1 (dynein regulatory complex subunit 1): primary ciliary dyskinesia 21 (OMIM:615294)
- RSPH4A (radial spoke head component 4A): primary ciliary dyskinesia 11 (OMIM:612649)
- ODAD3 (outer dynein arm docking complex subunit 3): primary ciliary dyskinesia 30 (OMIM:616037, 5/5)
- ODAD1 (outer dynein arm docking complex subunit 1): primary ciliary dyskinesia 20 (OMIM:615067)
- DNAAF1 (dynein axonemal assembly factor 1): primary ciliary dyskinesia 13 (OMIM:613193)
- CCDC40 (coiled-coil domain 40 molecular ruler complex subunit): primary ciliary dyskinesia 15 (OMIM:613808)
- CFAP74 (cilia and flagella associated protein 74): ciliary dyskinesia, primary, 49, without situs inversus (OMIM:620197, 2/2)
- STK36 (serine/threonine kinase 36): ciliary dyskinesia, primary, 46 (OMIM:619436, 1/1)
- DNAI2 (dynein axonemal intermediate chain 2): primary ciliary dyskinesia 9 (OMIM:612444)
